PD232991
Homo sapiens, Probes & Drugs

Targets (11):
- AGTR1 (angiotensin II receptor type 1): biochemical pActivity 5.45
- DNAB: biochemical pActivity 5.86
- FFP: biochemical pActivity 4.8
- MAPT (microtubule associated protein tau): biochemical pActivity 4.92
- OPRD1 (opioid receptor delta 1): biochemical pActivity 5.03
- OPRK1 (opioid receptor kappa 1): biochemical pActivity 5.28
- PAX8 (paired box 8): cellular pActivity 5.29
- RAD51 (RAD51 recombinase): biochemical pActivity 6.0
- RORC (RAR related orphan receptor C): biochemical pActivity 5.55
- TGR: biochemical pActivity 6.12
- TP53 (tumor protein p53): biochemical pActivity 5.0
